Organism: Drosophila melanogaster
Source: Gene Ontology annotations
Aspect: biological process
Evidence codes: IBA biological aspect of ancestor; IMP mutant phenotype; NAS non-traceable author statement

Genes annotated directly (5):
- aurB (aurora B): involved in, NAS PMID:25798441
- borr (borealin-related): involved in, NAS PMID:25798441
- DCTN1-p150 (Dynactin 1, p150 subunit): involved in, IMP PMID:17046997
- Det (Deterin): involved in, NAS PMID:25798441
- Incenp (Inner centromere protein): involved in, NAS PMID:25798441

Genes annotated directly: involved in, IBA (5):
feo, pav, RacGAP84C, sofe, tum

Complexes and other annotated entities (1):
- Chromosomal passenger complex, mitotic variant: involved in, NAS PMID:25798441

GO term: mitotic spindle midzone assembly
The cell cycle process in which the aggregation, arrangement and bonding together of a set of components forms the spindle midzone.
Identifier: GO:0051256
Synonyms: mitotic spindle midzone biogenesis; mitotic spindle midzone biosynthesis; mitotic spindle midzone formation; spindle midzone assembly involved in mitosis; spindle midzone biogenesis involved in mitosis; spindle midzone formation involved in mitosis
Parent terms: is a spindle midzone assembly; is a mitotic cell cycle process; part of mitotic spindle elongation; part of mitotic spindle assembly
